Organism: Drosophila melanogaster
Source: Alliance of Genome Resources curated wild-type expression

Genes expressed here (3):
- amn (amnesiac): (third instar larval stage, in situ reporter) PMID:26877086
- DAT (Dopamine transporter): (third instar larval stage, in situ reporter) PMID:26877086
- Vmat (Vesicular monoamine transporter): (third instar larval stage, in situ reporter) PMID:29549237

Structure: larval mushroom body dopaminergic neuron k1
Dopaminergic neuron of the pPAM cluster, whose cell body is located in the anteriomedial region of the larval brain. The primary neurite extends posteriorly to the base of the vertical lobe of the mushroom body. It then branches: one branch extends dorsally to form postsynaptic terminals in the superior medial protocerebrum and lateral accessory lobe, medial to the vertical lobe of the mushroom body; the other branch runs basomedially to form, mostly presynaptic terminals, in the basal tip of the medial lobe of the mushroom body (lower toe), and ventral to the innervation of the other pPAM neurons. A single projection crosses the midline to innervate the same domain in the contralateral medial lobe of the mushroom body. Often, a second contralateral branch crosses the midline, dorsal to the other branch and terminates in the superior medial protocerebrum. It receives input from FBNs, FFNs and MBONs (Eschbach et al., 2020).
Identifier: FBbt:00111635
Synonyms: larval DAN-k1; larval dopaminergic pPAM2 neuron; MBE1b
Parent terms: is a larval dopaminergic pPAM neuron
